# CMP-N-acetylneuraminate biosynthetic process

Organism: Sus scrofa
Source: Gene Ontology annotations
Aspect: biological process
Evidence codes: IEA electronic annotation

The chemical reactions and pathways resulting in the formation of CMP-N-acetylneuraminate, a substance composed of 5-(acetylamino)-3,5-dideoxy-D-glycero-D-galacto-non-3-ulosonic acid in glycosidic linkage with cytidine monophosphate.

Genes annotated directly: involved in, IEA (4):
CMAS, GNE, NANP, NANS

Identifier: GO:0006055
Synonyms: CMP-N-acetylneuraminate anabolism; CMP-N-acetylneuraminate biosynthesis; CMP-N-acetylneuraminate formation; CMP-N-acetylneuraminate synthesis
Parent terms: is a nucleotide-sugar biosynthetic process; is a CMP-N-acetylneuraminate metabolic process
